forward locomotion (GO:0043056)
Mus musculus, miEAA, GO Annotations indirect mature

microRNAs (4):
mmu-miR-363-5p, mmu-miR-501-5p, mmu-miR-5107-5p, mmu-miR-590-3p
